Transcription factor: ZNF71 (zinc finger protein 71)
Species: Homo sapiens
Database: TransmiR v3, ChIP-seq

Level 1: binding at a predicted promoter (14):
- hsa-mir-12136
- hsa-mir-1302-10
- hsa-mir-1302-3
- hsa-mir-3155a
- hsa-mir-3185
- hsa-mir-3692
- hsa-mir-4477a
- hsa-mir-4503
- hsa-mir-491
- hsa-mir-6740
- hsa-mir-6851
- hsa-mir-6859-2
- hsa-mir-8075
- hsa-mir-8089

Level 2: binding at a promoter supported by high-throughput data (23):
hsa-mir-2909, hsa-mir-30c-1, hsa-mir-30e, hsa-mir-3157, hsa-mir-4639, hsa-mir-4642, hsa-mir-4666a, hsa-mir-499a, hsa-mir-5006, hsa-mir-5009, hsa-mir-5094, hsa-mir-551b, hsa-mir-5697, hsa-mir-6719, hsa-mir-6766, hsa-mir-6797, hsa-mir-6806, hsa-mir-6816, hsa-mir-6817, hsa-mir-6859-3, hsa-mir-6866, hsa-mir-7106, hsa-mir-762
